Orbital separation diminished
Homo sapiens, Enrichr library DisGeNET

Set type: genes associated with a disease
Resource: https://www.disgenet.org

Genes (38):
PROKR2, SIX3, QARS, SHH, MKS1, FGFR1, SHPK, DYRK1A, USP9X, IFT43, XRCC4, NSUN2, EVC, SRC, FREM1, ARID1B, IFT52, GSC, ARCN1, DPM2, RAB3GAP1, EVC2, NIN, WDR19, GJA1,
SEPTIN9, RAB3GAP2, NDP, HNRNPH2, ALDH18A1, AP3D1, TGIF1, OPHN1, CDON, GLI2, PTCH1, WDR35, IFT122
